Gene set: RKR1
Species: Saccharomyces cerevisiae
Database: YeastEnrichr library PPI Hubs BioGRID 2018
Set type: interaction partners of the named gene

Genes (88):
- BEM1 (phosphatidylinositol-3-phosphate-binding protein BEM1)
- DHH1 (DExD/H-box ATP-dependent RNA helicase DHH1)
- EST1 (Est1p)
- ISW1 (chromatin-remodeling ATPase ISW1)
- malE
- NOG1 (putative GTPase NOG1)
- PRE1 (proteasome core particle subunit beta 4)
- PUF2 (Puf2p)
- PUF3 (mRNA-binding protein PUF3)
- RKR1 (ubiquitin-protein ligase RKR1)
- RPL10 (60S ribosomal protein uL16 RPL10)
- RPL11A (60S ribosomal protein uL5 RPL11A)
- RPL12A (60S ribosomal protein uL11 RPL12A)
- RPL12B (60S ribosomal protein uL11 RPL12B)
- RPL13A (60S ribosomal protein eL13 RPL13A)
- RPL13B (60S ribosomal protein eL13 RPL13B)
- RPL14A (60S ribosomal protein eL14 RPL14A)
- RPL15A (60S ribosomal protein eL15 RPL15A)
- RPL16A (60S ribosomal protein uL13 RPL16A)
- RPL16B (60S ribosomal protein uL13 RPL16B)
- RPL17A (60S ribosomal protein uL22 RPL17A)
- RPL17B (60S ribosomal protein uL22 RPL17B)
- RPL18A (60S ribosomal protein eL18 RPL18A)
- RPL18B (60S ribosomal protein eL18 RPL18B)
- RPL19A (60S ribosomal protein eL19 RPL19A)
- RPL19B (60S ribosomal protein eL19 RPL19B)
- RPL1A (60S ribosomal protein uL1 RPL1A)
- RPL1B (60S ribosomal protein uL1 RPL1B)
- RPL20A (60S ribosomal protein eL20 RPL20A)
- RPL20B (60S ribosomal protein eL20 RPL20B)
- RPL21A (60S ribosomal protein eL21 RPL21A)
- RPL21B (60S ribosomal protein eL21 RPL21B)
- RPL22A (60S ribosomal protein eL22 RPL22A)
- RPL22B (60S ribosomal protein eL22 RPL22B)
- RPL23A (60S ribosomal protein uL14 RPL23A)
- RPL23B (60S ribosomal protein uL14 RPL23B)
- RPL24A (60S ribosomal protein eL24 RPL24A)
- RPL24B (60S ribosomal protein eL24 RPL24B)
- RPL25 (60S ribosomal protein uL23 RPL25)
- RPL26A (60S ribosomal protein uL24 RPL26A)
- RPL26B (60S ribosomal protein uL24 RPL26B)
- RPL27A (60S ribosomal protein eL27 RPL27A)
- RPL28 (60S ribosomal protein uL15 RPL28)
- RPL29 (60S ribosomal protein eL29 RPL29)
- RPL2A (60S ribosomal protein uL2 RPL2A)
- RPL2B (60S ribosomal protein uL2 RPL2B)
- RPL3 (60S ribosomal protein uL3 RPL3)
- RPL30 (60S ribosomal protein eL30 RPL30)
- RPL31A (60S ribosomal protein eL31 RPL31A)
- RPL31B (60S ribosomal protein eL31 RPL31B)
- RPL32 (60S ribosomal protein eL32 RPL32)
- RPL33A (60S ribosomal protein eL33 RPL33A)
- RPL33B (60S ribosomal protein eL33 RPL33B)
- RPL34A (60S ribosomal protein eL34 RPL34A)
- RPL34B (60S ribosomal protein eL34 RPL34B)
- RPL35A (60S ribosomal protein uL29 RPL35A)
- RPL35B (60S ribosomal protein uL29 RPL35B)
- RPL36A (60S ribosomal protein eL36 RPL36A)
- RPL36B (60S ribosomal protein eL36 RPL36B)
- RPL37A (60S ribosomal protein eL37 RPL37A)
- RPL37B (60S ribosomal protein eL37 RPL37B)
- RPL38 (60S ribosomal protein eL38 RPL38)
- RPL39 (60S ribosomal protein eL39 RPL39)
- RPL42A (60S ribosomal protein eL42 RPL42A)
- RPL42B (60S ribosomal protein eL42 RPL42B)
- RPL43A (60S ribosomal protein eL43 RPL43A)
- RPL43B (60S ribosomal protein eL43 RPL43B)
- RPL4A (60S ribosomal protein uL4 RPL4A)
- RPL4B (60S ribosomal protein uL4 RPL4B)
- RPL5 (60S ribosomal protein uL18 RPL5)
- RPL6A (60S ribosomal protein eL6 RPL6A)
- RPL6B (60S ribosomal protein eL6 RPL6B)
- RPL7A (60S ribosomal protein uL30 RPL7A)
- RPL7B (60S ribosomal protein uL30 RPL7B)
- RPL8A (60S ribosomal protein eL8 RPL8A)
- RPL8B (60S ribosomal protein eL8 RPL8B)
- RPL9A (60S ribosomal protein uL6 RPL9A)
- RPL9B (60S ribosomal protein uL6 RPL9B)
- RPP0 (60S ribosomal protein uL10 RPP0)
- RPP1A (ribosomal protein P1 RPP1A)
- RPP1B (ribosomal protein P1 RPP1B)
- RPP2A (ribosomal protein P2 RPP2A)
- RPP2B (ribosomal protein P2 RPP2B)
- RQC1 (Rqc1p)
- RQC2 (Rqc2p)
- SBP1 (Sbp1p)
- TMA108 (Tma108p)
- UBC
